Organism: Gallus gallus
Source: Gene Ontology annotations
Aspect: molecular function
Evidence codes: IEA electronic annotation

Genes annotated directly (1):
- CD74 (CD74 molecule): enables, IEA

GO term: MHC class II protein binding, via antigen binding groove
Binding to the antigen binding groove of major histocompatibility complex class II molecules.
Identifier: GO:0042658
Synonyms: major histocompatibility complex class II protein binding, via antigen binding groove
Parent terms: is a MHC class II protein binding; part of MHC class II protein complex binding
